microRNA set: chr13 54952723 54953012
Species: Rattus norvegicus
Database: miEAA, miRBase Cluster precursor

microRNAs (3):
rno-mir-181a-1, rno-mir-181b-1, rno-mir-3570
